spinal cord (part 7 of 13)
Mus musculus, Alliance of Genome Resources curated wild-type expression

Identifier: EMAPA:17577
Parent terms: part of central nervous system
Child terms with annotated genes: spinal cord floor plate (170); spinal cord lateral wall (1564); spinal cord roof plate (63); tail spinal cord (23); spinal cord meninges (141); spinal cord lumen (5); spinal cord central canal (38); spinal cord ependymal layer (7); spinal cord gray matter (279); spinal cord vascular element (22); spinal cord white matter (102); spinal cord region (164); cauda equina (4); spinal cord column (14)
Aspect: anatomical structure
Further genes annotated only to more specific terms: 707

Genes expressed here, continued:
- Hirip3: (TS28, knock-in reporter) PMID:24194600
- Atp1b3: (TS22, RNA in situ) PMID:14681479; (TS28, RNA in situ) PMID:16602821
- Atp11a: (TS23, RNA in situ) PMID:16602821; (TS28, RNA in situ) PMID:16602821
- Rgl2 (ral guanine nucleotide dissociation stimulator-like 2): (TS28, RT-PCR)
- Sirt3: (TS28, knock-in reporter) PMID:24194600
- Crabp2: (TS20, RNA in situ) PMID:8563020; (TS20, RNA in situ) PMID:1333403; 2 more
- Nrtn: (TS22, RNA in situ) PMID:14681479; (TS23, RNA in situ) PMID:16602821; 1 more
- Numb: (TS28, RNA in situ) PMID:16602821; (TS23, RNA in situ) PMID:16602821
- Fmc1: (TS28, knock-in reporter) PMID:24194600
- Dop1b: (TS22, RNA in situ) PMID:12466854
- Anp32a: (TS22, RNA in situ) PMID:14681479
- Lifr: (TS28, knock-in reporter) PMID:24194600; (TS28, RT-PCR) PMID:11160399
- Cyb5d2: (TS28, knock-in reporter) PMID:24194600
- F2rl2: (TS28, RNA in situ) PMID:16602821; (TS23, RNA in situ) PMID:16602821
- Dbx1: (TS21, RNA in situ) PMID:15618518; (TS20, RNA in situ) PMID:19258013; 1 more
- Col4a1: (TS20, northern) PMID:8359228; (TS28, RT-PCR); 2 more
- Prph: (TS26, RT-PCR) PMID:7605908; (TS21, RT-PCR) PMID:7605908; 7 more
- Wnt3a (WNT family member 3A): (TS28, RNA in situ) PMID:16602821; (TS23, RNA in situ) PMID:16602821; 2 more
- Mrps16: (TS28, RNA in situ) PMID:16602821; (TS23, RNA in situ) PMID:16602821
- Dnajc16: (TS28, knock-in reporter) PMID:24194600; (TS22, RNA in situ) PMID:14681479
- Phb2: (TS22, RNA in situ) PMID:14681479
- Sox9: (TS27, RNA in situ) PMID:15618518; (TS27, RNA in situ) PMID:19741146; 9 more
- Ahrr (aryl-hydrocarbon receptor repressor): (TS28, knock-in reporter) PMID:24194600
- Tlr5: (TS21, RNA in situ) PMID:16033648; (TS27, RNA in situ) PMID:16033648
- Zbtb16: (TS24, RNA in situ) PMID:7623123; (TS23, RNA in situ) PMID:21267068; 4 more
- Kdm1b: (TS22, RNA in situ) PMID:14681479
- Psd2: (TS28, RNA in situ) PMID:16707115
- Irf9: (TS28, RT-PCR)
- Magi2: (TS20, RNA in situ) PMID:14529612
- Nhlrc2: (TS23, RNA in situ) PMID:16602821; (TS28, RNA in situ) PMID:16602821
- Abca2: (TS26, RT-PCR) PMID:22860215; (TS23, RT-PCR) PMID:22860215; 2 more
- Sod1 (superoxide dismutase 1, soluble): (TS26, immunohistochemistry) PMID:18716442; (TS22, immunohistochemistry) PMID:18716442; 10 more
- Vegfa: (TS28, RT-PCR)
- Tsbp1: (TS23, RNA in situ) PMID:21267068
- Hsd3b1: (TS22, RNA in situ) PMID:14681479
- Pithd1: (TS23, RNA in situ) PMID:21267068
- Aup1: (TS28, RNA in situ) PMID:16602821; (TS23, RNA in situ) PMID:16602821
- Nfs1 (nitrogen fixation gene 1 (S. cerevisiae)): (TS28, RNA in situ) PMID:16602821; (TS22, RNA in situ) PMID:14681479; 1 more
- Bmp2: (TS28, RNA in situ) PMID:16602821
- Hoxa4: (TS23, RNA in situ) PMID:21267068; (TS20, RNA in situ) PMID:2889208; 9 more
- Rgs9 (regulator of G-protein signaling 9): (TS28, RNA in situ) PMID:16602821; (TS23, RNA in situ) PMID:16602821
- Pycr2: (TS22, RNA in situ) PMID:14681479
- Nr2f2 (nuclear receptor subfamily 2, group F, member 2): (TS20, immunohistochemistry) PMID:19160499; (TS27, RNA in situ) PMID:15618518; 9 more
- Mtcp1: (TS28, RT-PCR)
- Pcdhb19: (TS28, RT-PCR) PMID:18279309; (TS26, RT-PCR) PMID:18279309; 4 more
- Nf2 (neurofibromin 2): (TS21, RNA in situ) PMID:8930405; (TS22, RNA in situ) PMID:14681479
- Extl2: (TS21, RNA in situ) PMID:23395820
- Mtpn: (TS22, RNA in situ) PMID:14681479
- Spi1: (TS28, knock-in reporter) PMID:24194600; (TS22, RNA in situ) PMID:14681479
- Ing1: (TS21, RNA in situ) PMID:15618518
- Myod1: (TS21, RNase protection) PMID:1989904; (TS22, RNA in situ) PMID:14681479
- Entpd6: (TS22, RNA in situ) PMID:14681479
- Vdac2: (TS22, RNA in situ) PMID:14681479
- Tbx3: (TS23, RNA in situ) PMID:16602821; (TS28, RNA in situ) PMID:16602821
- Vps39: (TS28, knock-in reporter) PMID:24194600
- Arnt2: (TS27, RNA in situ) PMID:15618518; (TS27, RNA in situ) PMID:12502753; 4 more
- Abcb1b: (TS28, RNA in situ) PMID:16602821
- Cul5: (TS28, knock-in reporter) PMID:24194600
- Clcf1: (TS26, RT-PCR) PMID:15683542
- Aplp1: (TS23, RNA in situ) PMID:16602821; (TS23, RNA in situ) PMID:21267068; 1 more
- Arhgef25: (TS23, RNA in situ) PMID:21267068
- Anapc13: (TS28, knock-in reporter) PMID:24194600
- Dbr1: (TS28, knock-in reporter) PMID:24194600
- Ccl5: (TS28, RNA in situ) PMID:16602821; (TS23, RNA in situ) PMID:16602821
- 1810055G02Rik: (TS23, RNA in situ) PMID:21267068
- Fxr1: (TS21, RNA in situ) PMID:16033648; (TS27, RNA in situ) PMID:16033648
- Rab43: (TS28, knock-in reporter) PMID:24194600
- Pik3r1: (TS28, RNA in situ) PMID:16602821; (TS23, RNA in situ) PMID:16602821
- AU040320: (TS23, RNA in situ) PMID:21267068
- Medag: (TS28, RNA in situ) PMID:16602821; (TS23, RNA in situ) PMID:16602821
- Actc1 (actin, alpha, cardiac muscle 1): (TS23, RNA in situ) PMID:16602821; (TS22, RNA in situ) PMID:14681479; 1 more
- Foxj3: (TS20, RNA in situ) PMID:15366017
- Txnrd2: (TS28, RT-PCR) PMID:14614146
- Thbs3: (TS26, RNA in situ) PMID:8288588; (TS23, RNA in situ) PMID:21267068
- Rdh10: (TS23, RNA in situ) PMID:21267068
- Ptprk: (TS28, RNA in situ) PMID:16602821; (TS23, RNA in situ) PMID:16602821; 2 more
- Ptprz1: (TS23, RNA in situ) PMID:16602821; (TS26, RNA in situ) PMID:8387522; 12 more
- Sacm1l: (TS28, knock-in reporter) PMID:24194600
- Slc13a3: (TS28, knock-in reporter) PMID:24194600; (TS23, RNA in situ) PMID:16602821; 1 more
- Dnajc30: (TS28, knock-in reporter) PMID:24194600
- Fads1: (TS28, knock-in reporter) PMID:24194600; (TS22, RNA in situ) PMID:14681479
- Ldhb: (TS23, RNA in situ) PMID:21267068; (TS22, RNA in situ) PMID:14681479
- Cd8b1: (TS28, RT-PCR)
- Marchf3: (TS28, knock-in reporter) PMID:24194600
- Gpr158: (TS28, RNA in situ) PMID:16602821; (TS23, RNA in situ) PMID:16602821; 1 more
- Asns: (TS22, RNA in situ) PMID:14681479
- Pax2: (TS28, RNase protection) PMID:8517925; (TS22, RNA in situ) PMID:14681479; 20 more
- Fnbp1: (TS23, RNA in situ) PMID:21267068
- Fez1: (TS28, western) PMID:18647754
- Slc41a1: (TS28, knock-in reporter) PMID:24194600
- Tdrd12: (TS21, RNA in situ) PMID:16033648; (TS27, RNA in situ) PMID:16033648
- Ncdn: (TS23, knock-in reporter) PMID:14559245; (TS22, knock-in reporter) PMID:14559245; 1 more
- Stat3: (TS27, immunohistochemistry) PMID:15366002; (TS20, immunohistochemistry) PMID:15366002; 10 more
- Ppfia4: (TS28, RNA in situ) PMID:16602821; (TS23, RNA in situ) PMID:21267068; 1 more
- Hoxb3: (TS21, RNA in situ) PMID:15618518; (TS22, RT-PCR) PMID:1582411; 5 more
- Aqp4: (TS23, RNA in situ) PMID:21267068; (TS28, RT-PCR)
- Efna1: (TS28, RNA in situ) PMID:16602821; (TS22, RNA in situ) PMID:14681479; 1 more
- Slco1c1: (TS23, RT-PCR) PMID:21910767; (TS28, RNA in situ) PMID:16602821; 2 more
- Tspyl4: (TS23, RNA in situ) PMID:21267068
- Dnajb5: (TS23, RNA in situ) PMID:21267068
- Dnajc28: (TS28, knock-in reporter) PMID:24194600
- Per1: (TS28, RNA in situ) PMID:16602821; (TS23, RNA in situ) PMID:16602821
- Rimkla: (TS28, northern) PMID:21454531; (TS28, RT-PCR) PMID:21454531
- Pip4k2a: (TS22, RNA in situ) PMID:14681479
- Nr3c1: (TS23, RNA in situ) PMID:16602821; (TS28, RT-PCR) PMID:30698747; 1 more
- Usp15: (TS23, RNA in situ) PMID:21267068
- Tgfbr2: (TS21, immunohistochemistry) PMID:9879710; (TS22, immunohistochemistry) PMID:9879710; 3 more
- Atg7: (TS23, RNA in situ) PMID:16602821; (TS28, RNA in situ) PMID:16602821
- Ak4: (TS22, RNA in situ) PMID:14681479; (TS23, RNA in situ) PMID:16602821; 1 more
- Syp: (TS28, immunohistochemistry) PMID:9364068; (TS28, RNA in situ) PMID:16602821; 2 more
- Stmn4: (TS22, RNA in situ) PMID:14681479
- Fstl5: (TS20, RNA in situ) PMID:19026994; (TS23, RNA in situ) PMID:16602821; 1 more
- Bcat2: (TS22, RNA in situ) PMID:14681479
- C1qtnf3: (TS28, knock-in reporter) PMID:24194600
- AI837181: (TS28, knock-in reporter) PMID:24194600
- Usp22: (TS20, RNA in situ) PMID:16378762; (TS28, knock-in reporter) PMID:24194600; 1 more
- Lhx9: (TS20, RT-PCR) PMID:38280229; (TS20, RNA in situ) PMID:9880598; 7 more
- Pafah1b2: (TS22, RNA in situ) PMID:14681479; (TS28, RT-PCR)
- Rgs7: (TS23, RNA in situ) PMID:21267068
- Ptprm (protein tyrosine phosphatase receptor type M): (TS22, RNA in situ) PMID:14681479; (TS23, RNA in situ) PMID:25826454
- Bnip3l: (TS28, RNA in situ) PMID:16602821; (TS22, RNA in situ) PMID:14681479; 1 more
- Omg: (TS28, western) PMID:19892785; (TS28, immunohistochemistry) PMID:19892785
- Rpn1: (TS22, RNA in situ) PMID:14681479
- Vamp2: (TS28, RNA in situ) PMID:16602821; (TS23, RNA in situ) PMID:16602821; 1 more
- Tmem109: (TS28, RNA in situ) PMID:16602821; (TS23, RNA in situ) PMID:16602821
- Pdgfrb: (TS28, knock-in reporter) PMID:24194600; (TS20, immunohistochemistry) PMID:1324805
- Or2y7: (TS23, RNA in situ) PMID:16602821; (TS28, RNA in situ) PMID:16602821
- Tecr: (TS22, RNA in situ) PMID:14681479
- Gak: (TS28, RNA in situ) PMID:16602821; (TS23, RNA in situ) PMID:16602821
- Padi2: (TS28, knock-in reporter) PMID:24194600; (TS28, western) PMID:19830834
- Rabac1: (TS23, RNA in situ) PMID:21267068; (TS28, knock-in reporter) PMID:24194600
- Ppil4: (TS21, RNA in situ) PMID:16033648; (TS27, RNA in situ) PMID:16033648
- Mpeg1: (TS28, RT-PCR) PMID:11005868
- Nanos1: (TS23, RNA in situ) PMID:16602821; (TS28, RNA in situ) PMID:16602821
- Rab36 (RAB36, member RAS oncogene family): (TS28, knock-in reporter) PMID:24194600
- Etfa: (TS22, RNA in situ) PMID:14681479
- Cdc73: (TS28, RNA in situ) PMID:16602821; (TS23, RNA in situ) PMID:16602821
- Ttc3: (TS23, RNA in situ) PMID:9603993; (TS22, RNA in situ) PMID:12466854; 3 more
- Slc46a3: (TS28, knock-in reporter) PMID:24194600
- Il15: (TS28, knock-in reporter) PMID:24194600
- Flrt2: (TS28, RNA in situ) PMID:16602821; (TS23, RNA in situ) PMID:16602821
- Prmt2: (TS22, RNA in situ) PMID:14681479; (TS22, RNA in situ) PMID:12466854
- Rps6ka3: (TS28, RNA in situ) PMID:16602821; (TS23, RNA in situ) PMID:16602821
- Igsf3: (TS23, RNA in situ) PMID:25826454
- Chrna4 (cholinergic receptor, nicotinic, alpha polypeptide 4): (TS22, RNA in situ) PMID:17953485; (TS22, RNA in situ) PMID:14681479
- Zcchc12: (TS27, RNA in situ) PMID:16033648; (TS21, RNA in situ) PMID:16033648
- Lef1: (TS28, knock-in reporter) PMID:24194600
- Bmp7: (TS23, RNA in situ) PMID:16602821; (TS28, RNA in situ) PMID:16602821; 1 more
- Ctdp1: (TS20, immunohistochemistry) PMID:33408128
- Vip (vasoactive intestinal polypeptide): (TS20, immunohistochemistry) PMID:9927324; (TS28, RT-PCR)
- Atmin (ATM interactor): (TS28, RNA in situ) PMID:16602821; (TS23, RNA in situ) PMID:16602821
- Ago4: (TS21, RNA in situ) PMID:16033648
- Cdh2: (TS22, RNA in situ) PMID:14681479; (TS20, immunohistochemistry) PMID:9240562; 1 more
- Kidins220: (TS23, RNA in situ) PMID:21267068
- Rims4: (TS23, RNA in situ) PMID:16602821; (TS28, RNA in situ) PMID:16602821
- Bcl6: (TS28, RNA in situ) PMID:16602821; (TS23, RNA in situ) PMID:16602821; 1 more
- mt-Co3: (TS22, RNA in situ) PMID:14681479
- Tyr: (TS28, RNA in situ) PMID:16602821; (TS23, RNA in situ) PMID:16602821
- Eif3m: (TS23, RNA in situ) PMID:10568747
- Ap1ar: (TS28, knock-in reporter) PMID:24194600
- Rps6ka6: (TS23, RNA in situ) PMID:21267068
- Fgl2: (TS21, immunohistochemistry) PMID:14742694
- Fam234b: (TS28, RNA in situ) PMID:16602821; (TS23, RNA in situ) PMID:16602821
- Ttl: (TS22, RNA in situ) PMID:14681479
- Fzr1: (TS28, knock-in reporter) PMID:24194600
- Slc27a3: (TS22, RNA in situ) PMID:14681479
- Etfbkmt: (TS28, knock-in reporter) PMID:24194600
- Osr1: (TS27, RNA in situ) PMID:15618518
- Usp16: (TS22, RNA in situ) PMID:14681479
- Pitx3: (TS28, knock-in reporter) PMID:24194600
- Ccn1: (TS22, RNA in situ) PMID:14681479
- Rfng: (TS24, RNA in situ) PMID:15226823
- Stmn2: (TS20, RNA in situ) PMID:12210140; (TS20, RNA in situ) PMID:8221886; 1 more
- Mindy2: (TS23, RNA in situ) PMID:21267068
- Rdh13: (TS22, RNA in situ) PMID:14681479
- Nrdc: (TS20, RNA in situ) PMID:9479496; (TS24, RNA in situ) PMID:9479496
- Dach1: (TS22, RNA in situ) PMID:10502109; (TS20, RNA in situ) PMID:9651501; 3 more
- Map4k4: (TS23, RNA in situ) PMID:21267068; (TS22, RNA in situ) PMID:11967148; 1 more
- Slc9d1: (TS28, knock-in reporter) PMID:24194600
- Ckap4: (TS28, knock-in reporter) PMID:24194600
- Mxi1: (TS22, RNA in situ) PMID:8521822; (TS20, RNA in situ) PMID:8521822
- Snx5: (TS23, RNA in situ) PMID:16602821; (TS28, RNA in situ) PMID:16602821
- Higd2a: (TS28, knock-in reporter) PMID:24194600
- Icmt: (TS22, RNA in situ) PMID:14681479
- Rdm1: (TS21, RNA in situ) PMID:16033648
- Pla2g12a: (TS22, RNA in situ) PMID:14681479
- Lamtor1: (TS28, knock-in reporter) PMID:24194600
- Ctnnd2: (TS23, RNA in situ) PMID:9342840; (TS20, RNA in situ) PMID:10753311
- Hcn2: (TS23, RNA in situ) PMID:21267068
- Smyd2: (TS23, RNA in situ) PMID:21267068
- Pafah1b1: (TS28, western) PMID:29404402; (TS22, RNA in situ) PMID:14681479; 4 more
- Oprl1: (TS28, RT-PCR)
- Nt5e: (TS28, RT-PCR)
- Hnrnpr: (TS27, RNA in situ) PMID:16033648; (TS28, western) PMID:16236758; 3 more
- Snrpf: (TS27, RNA in situ) PMID:16033648; (TS21, RNA in situ) PMID:16033648
- P2rx6: (TS28, knock-in reporter) PMID:24194600
- Dock10: (TS23, RNA in situ) PMID:16602821; (TS28, RNA in situ) PMID:16602821
- Adra2b: (TS23, RNA in situ) PMID:16602821; (TS28, RNA in situ) PMID:16602821
- Lhx5: (TS23, RNA in situ) PMID:16602821; (TS21, RNA in situ) PMID:15618518; 7 more
- Ppil1: (TS23, RNA in situ) PMID:21267068
- Tmem50b: (TS22, RNA in situ) PMID:18541381; (TS22, RNA in situ) PMID:14681479; 1 more
- Lrp1: (TS28, RT-PCR) PMID:15963947; (TS28, knock-in reporter) PMID:24194600
- Ager: (TS28, RT-PCR)
- Nsd1: (TS27, RNA in situ) PMID:15618518; (TS21, RNA in situ) PMID:15618518
- Skp1: (TS21, RNA in situ) PMID:15618518; (TS27, RNA in situ) PMID:15618518
- Kif5c: (TS23, RNA in situ) PMID:21267068
- Pbx3: (TS21, immunohistochemistry) PMID:18691704; (TS20, immunohistochemistry) PMID:27568519; 6 more
- Ap1m2: (TS27, RNA in situ) PMID:11591131
- Metrn: (TS20, RNA in situ) PMID:19243017
- Rnaseh1: (TS28, RNA in situ) PMID:16602821; (TS23, RNA in situ) PMID:16602821
- Matn1: (TS21, RT-PCR) PMID:19114063
- Pofut3: (TS23, RNA in situ) PMID:16602821; (TS28, RNA in situ) PMID:16602821
- Brpf1: (TS27, RNA in situ) PMID:15618518; (TS21, knock-in reporter) PMID:24646517; 2 more
- Arf3: (TS22, RNA in situ) PMID:14681479
- Epha6: (TS23, RNA in situ) PMID:16602821; (TS28, RNA in situ) PMID:16602821
- Cldn8: (TS22, RNA in situ) PMID:12466854
- Bbx: (TS21, RNA in situ) PMID:15618518
- Nfasc: (TS26, RT-PCR) PMID:32266943; (TS23, RNA in situ) PMID:21267068
- Mcrs1: (TS28, knock-in reporter) PMID:24194600
- Stx18: (TS28, knock-in reporter) PMID:24194600
- Sgpl1: (TS26, immunohistochemistry) PMID:23041657; (TS20, immunohistochemistry) PMID:23041657; 2 more
- Tas2r143 (taste receptor, type 2, member 143): (TS23, RNA in situ) PMID:21267068
- Nos1ap: (TS28, knock-in reporter) PMID:24194600
- Slc26a2: (TS28, RT-PCR)
- Prkacb: (TS28, RT-PCR); (TS22, RNA in situ) PMID:2619996; 2 more
- Snrpb: (TS26, western) PMID:16236758; (TS28, western) PMID:16236758; 1 more
- Ntf3: (TS22, RNA in situ) PMID:14681479
- Sertm2: (TS24, RT-PCR) PMID:40108406; (TS27, RT-PCR) PMID:40108406; 2 more
- Chrd: (TS22, RNA in situ) PMID:14681479; (TS23, RNA in situ) PMID:16602821; 1 more
- Moxd1 (monooxygenase, DBH-like 1): (TS28, knock-in reporter) PMID:24194600
- Ptpro: (TS28, knock-in reporter); (TS28, RT-PCR)
- Ddx3x: (TS22, RNA in situ) PMID:8948440; (TS22, RNA in situ) PMID:14681479; 2 more
- Nkx2-9: (TS20, knock-in reporter) PMID:17079460; (TS21, RNA in situ) PMID:15618518
- Mlh1: (TS28, knock-in reporter) PMID:24194600
- Clu: (TS27, RNA in situ) PMID:18620027; (TS23, RNA in situ) PMID:16602821; 9 more
- Park7: (TS28, RNA in situ) PMID:16602821; (TS23, RNA in situ) PMID:16602821
- Nol8: (TS21, RNA in situ) PMID:16033648; (TS27, RNA in situ) PMID:16033648
- Sars1: (TS28, knock-in reporter) PMID:24194600
- Grk5: (TS28, knock-in reporter); (TS28, RT-PCR)
- Steap1: (TS23, RNA in situ) PMID:16602821; (TS28, RNA in situ) PMID:16602821
- Otud6b: (TS28, knock-in reporter) PMID:24194600
- Chst3: (TS28, knock-in reporter); (TS28, RT-PCR)
- Fdps: (TS23, RNA in situ) PMID:21267068; (TS22, RNA in situ) PMID:14681479
- Cd2: (TS28, RT-PCR)
- Pde8b: (TS22, RNA in situ) PMID:14681479
- Wdr24 (WD repeat domain 24): (TS28, knock-in reporter) PMID:24194600
- Gpd2: (TS22, RNA in situ) PMID:14681479
- Lmo3: (TS26, RNA in situ) PMID:1507224
- Ap3b2: (TS22, RNA in situ) PMID:7671305; (TS23, RNA in situ) PMID:21267068
- Elavl1: (TS21, RNA in situ) PMID:16033648; (TS28, knock-in reporter) PMID:24194600; 2 more
- Gpr83: (TS28, RT-PCR)
- Syn2: (TS23, RNA in situ) PMID:16602821; (TS28, RNA in situ) PMID:16602821
- Pcdhb4: (TS23, RNA in situ) PMID:21267068
- Snrpa: (TS21, RNA in situ) PMID:16033648
- Cs: (TS22, RNA in situ) PMID:14681479; (TS22, RNA in situ) PMID:17626619
- Sinhcaf: (TS20, RNA in situ) PMID:30070635
- Htr2a: (TS28, RNA in situ) PMID:16602821; (TS23, RNA in situ) PMID:16602821; 1 more
- Dkc1: (TS22, RNA in situ) PMID:10903840; (TS24, RNA in situ) PMID:10903840
- Stradb: (TS23, RNA in situ) PMID:16602821; (TS23, RNA in situ) PMID:21267068; 1 more
- Osbpl1a: (TS28, RT-PCR) PMID:12215260; (TS28, RNA in situ) PMID:16602821; 1 more
- Slc38a3: (TS23, RNA in situ) PMID:21267068
- Cdkl4: (TS28, knock-in reporter) PMID:24194600
- Cst3: (TS28, RNA in situ) PMID:16602821; (TS23, RNA in situ) PMID:16602821
- Exosc6: (TS23, RNA in situ) PMID:16602821; (TS28, RNA in situ) PMID:16602821
- Ezr: (TS24, RNA in situ) PMID:23229862; (TS22, RNA in situ) PMID:14681479; 1 more
- Ehf (ets homologous factor): (TS28, RNA in situ) PMID:16602821; (TS23, RNA in situ) PMID:16602821
- Ints15: (TS23, RNA in situ) PMID:21267068
- Glce: (TS28, RNA in situ) PMID:16602821; (TS23, RNA in situ) PMID:16602821
- Peli1 (pellino 1): (TS23, RNA in situ) PMID:21267068
- 4930563E22Rik: (TS28, knock-in reporter) PMID:24194600
- Galk2: (TS22, RNA in situ) PMID:14681479
- Dlx3: (TS28, RNA in situ) PMID:16602821; (TS22, RNA in situ) PMID:14681479; 1 more
- Mmp17: (TS28, RT-PCR); (TS22, western) PMID:28926609; 2 more
- Hoxb9: (TS22, RNA in situ) PMID:1688181; (TS22, RNA in situ) PMID:1685115; 10 more
- Hs3st3a1: (TS22, RNA in situ) PMID:14681479
- Rogdi: (TS28, RNA in situ) PMID:16602821; (TS23, RNA in situ) PMID:16602821; 1 more
- Aff2: (TS28, RNA in situ) PMID:16602821; (TS23, RNA in situ) PMID:16602821
- Dnajb3: (TS28, knock-in reporter) PMID:24194600
- Apc2: (TS23, RNA in situ) PMID:21267068
- Slc12a9: (TS22, RNA in situ) PMID:14681479
- Atm: (TS27, RNA in situ) PMID:9697112; (TS28, RNA in situ) PMID:16602821; 1 more
- Zfp804a: (TS23, RNA in situ) PMID:21267068
- Chuk: (TS28, RT-PCR)
- Srsf7: (TS21, RNA in situ) PMID:16033648
- Cnot6: (TS22, RNA in situ) PMID:14681479
- Dennd2d: (TS28, knock-in reporter) PMID:24194600
- Dpysl5 (dihydropyrimidinase-like 5): (TS25, RNA in situ) PMID:10956643
- Slc1a2: (TS23, RNA in situ) PMID:8601800; (TS23, RNA in situ) PMID:21267068; 4 more
- Rab3ip: (TS28, knock-in reporter) PMID:24194600
- Sult1c2: (TS23, RNA in situ) PMID:21267068
- Gpr173: (TS23, RNA in situ) PMID:21267068
- Stk25: (TS23, immunohistochemistry) PMID:34518307; (TS22, RNA in situ) PMID:14681479
- Ewsr1: (TS27, RNA in situ) PMID:16033648; (TS27, western) PMID:30354839; 2 more
- Pde4d: (TS23, RNA in situ) PMID:24220334; (TS22, RNA in situ) PMID:14681479; 1 more
- Efna5: (TS23, RNA in situ) PMID:16602821; (TS28, RNA in situ) PMID:16602821; 1 more
- Hdgfl1: (TS23, RNA in situ) PMID:21267068
- Lix1: (TS20, RNA in situ) PMID:12638132; (TS22, RNA in situ) PMID:14681479
- Foxj1: (TS21, RNA in situ) PMID:15618518; (TS22, RNA in situ) PMID:14681479
- Ilrun: (TS28, knock-in reporter) PMID:24194600
- Dhx30: (TS27, RNA in situ) PMID:16033648; (TS28, knock-in reporter) PMID:24194600; 1 more
- Scaf4 (SR-related CTD-associated factor 4): (TS22, RNA in situ) PMID:12466854; (TS22, RNA in situ) PMID:14681479
- Egr4: (TS21, RNA in situ) PMID:15618518; (TS27, RNA in situ) PMID:19741146; 1 more
- Bcs1l: (TS28, knock-in reporter) PMID:24194600; (TS21, immunohistochemistry) PMID:17049929
- Pcyox1 (prenylcysteine oxidase 1): (TS22, RNA in situ) PMID:14681479
- Tomm70a: (TS22, RNA in situ) PMID:14681479
- Sema6a (sema domain, transmembrane domain (TM), and cytoplasmic domain, (semaphorin) 6A): (TS21, RNA in situ) PMID:9204478; (TS20, RNA in situ) PMID:19243017; 2 more
- Gata2: (TS21, RNA in situ) PMID:12112475; (TS22, RNA in situ) PMID:14681479; 1 more
- Galnt13: (TS22, RNA in situ) PMID:14681479
- Chrna3: (TS28, RNA in situ) PMID:16602821; (TS23, RNA in situ) PMID:16602821
- Plin4: (TS28, knock-in reporter) PMID:24194600
- Lhx2: (TS23, RNA in situ) PMID:16602821; (TS20, immunohistochemistry) PMID:36395107; 4 more
- Fam20a: (TS28, knock-in reporter) PMID:24194600
- Atp5pf: (TS22, RNA in situ) PMID:12466854; (TS22, RNA in situ) PMID:14681479
- Chst15: (TS22, RNA in situ) PMID:14681479
- Herc2: (TS23, RNA in situ) PMID:21267068
- Srsf11: (TS28, knock-in reporter) PMID:24194600; (TS21, RNA in situ) PMID:16033648; 1 more
- Hsd17b4: (TS22, RNA in situ) PMID:14681479
- Nkain3: (TS23, RNA in situ) PMID:16602821; (TS28, RNA in situ) PMID:16602821
- Hars1 (histidyl-tRNA synthetase 1): (TS22, RNA in situ) PMID:14681479; (TS28, RT-PCR)
- Stmn1: (TS23, RNA in situ) PMID:21267068
- Atn1: (TS28, knock-in reporter) PMID:24194600
- Sf3b4: (TS21, RNA in situ) PMID:16033648; (TS27, RNA in situ) PMID:16033648
- Eno2: (TS28, RT-PCR); (TS28, RNA in situ) PMID:16602821; 3 more
- Rab6a: (TS23, RNA in situ) PMID:21267068; (TS28, western) PMID:20360680
- Dpysl2 (dihydropyrimidinase-like 2): (TS22, RNA in situ) PMID:14681479; (TS21, western) PMID:19652227; 5 more
- Sprr2a1: (TS23, RNA in situ) PMID:16602821; (TS28, RNA in situ) PMID:16602821
- Cd200r2: (TS23, RNA in situ) PMID:21267068
- Runx2: (TS22, RNA in situ) PMID:14681479; (TS20, RNA in situ) PMID:19243017
- Dusp10: (TS22, RNA in situ) PMID:14681479
- Pirt: (TS28, knock-in reporter) PMID:18455988
- Kcnma1: (TS28, RT-PCR)
- Ap4e1: (TS28, knock-in reporter) PMID:24194600
- Gabra1 (gamma-aminobutyric acid type A receptor subunit alpha 1): (TS28, RNA in situ) PMID:16602821; (TS23, RNA in situ) PMID:16602821
- Evl: (TS28, RNA in situ) PMID:16602821; (TS23, RNA in situ) PMID:16602821
- Rbm12 (RNA binding motif protein 12): (TS21, RNA in situ) PMID:16033648
- BC061237: (TS23, RNA in situ) PMID:21267068
- Pappa2: (TS28, RT-PCR) PMID:21586553
- Slc18b1: (TS20, RNA in situ) PMID:19243017
- Pou4f1: (TS21, immunohistochemistry) PMID:12441296; (TS22, immunohistochemistry) PMID:31787878; 2 more
- Dgkq: (TS28, RNA in situ) PMID:16602821; (TS23, RNA in situ) PMID:16602821
- Fgf10: (TS22, RNA in situ) PMID:14681479; (TS22, RNA in situ) PMID:16123981
- Dmrtc1a (DMRT-like family C1a): (TS21, RT-PCR) PMID:16488114
- En1: (TS20, RNA in situ) PMID:2908202; (TS20, RNA in situ) PMID:9767163; 14 more
- Baz2b: (TS27, RNA in situ) PMID:15618518; (TS21, RNA in situ) PMID:15618518
- Plce1: (TS20, RNA in situ) PMID:12752375
- Sc5d: (TS23, RNA in situ) PMID:21267068
- Itpk1: (TS22, RNA in situ) PMID:14681479
- Me2: (TS22, RNA in situ) PMID:14681479
- Pawr: (TS28, knock-in reporter) PMID:24194600
- Ube4b: (TS22, RNA in situ) PMID:14681479
- Tor1aip1 (torsin A interacting protein 1): (TS28, western) PMID:16364897; (TS28, knock-in reporter) PMID:24194600; 4 more
- Nme6: (TS28, knock-in reporter) PMID:24194600
- Ccne1: (TS28, immunohistochemistry) PMID:20863901
- Mir129-2: (TS23, RNA in situ) PMID:21267068
- Hcrt (hypocretin): (TS28, RNA in situ) PMID:16602821; (TS23, RNA in situ) PMID:16602821; 1 more
- Nme3: (TS21, RNA in situ) PMID:16082520; (TS26, RNA in situ) PMID:16082520; 1 more
- Lrrcc1: (TS28, knock-in reporter) PMID:24194600
- Dmbt1: (TS28, RNA in situ) PMID:16602821; (TS23, RNA in situ) PMID:16602821
- Brca1 (breast cancer 1, early onset): (TS28, RT-PCR)
- Nkx2-4: (TS22, RNA in situ) PMID:14681479
- Stat5b: (TS28, RT-PCR)
- Sertad4b: (TS22, RNA in situ) PMID:14681479; (TS28, knock-in reporter) PMID:24194600
- Klhl24: (TS23, RNA in situ) PMID:21267068
- Csn3: (TS28, RNA in situ) PMID:16602821
- Cracd: (TS20, RNA in situ) PMID:31234534; (TS22, RNA in situ) PMID:31234534; 1 more
- Arfgef3: (TS28, RNA in situ) PMID:16602821; (TS23, RNA in situ) PMID:16602821
- Acp1: (TS28, RNA in situ) PMID:16602821; (TS23, RNA in situ) PMID:16602821
- Dpm3: (TS28, knock-in reporter) PMID:24194600
- Snapc3: (TS23, RNA in situ) PMID:21267068
- Ldb1: (TS27, RNA in situ) PMID:15618518; (TS28, RNA in situ) PMID:16602821; 4 more
- Mir124a-1 (microRNA 124a-1): (TS20, RNA in situ) PMID:17403776
- Vgll3: (TS23, RNA in situ) PMID:19118645; (TS25, RNA in situ) PMID:19118645
- Cyb5r3 (cytochrome b5 reductase 3): (TS28, knock-in reporter) PMID:24194600
- Gprin1: (TS21, RNA in situ) PMID:18729205; (TS25, RNA in situ) PMID:18729205; 3 more
- Plxna4: (TS22, RNA in situ) PMID:15661641; (TS20, RNA in situ) PMID:11683995; 2 more
- Prc1: (TS22, RNA in situ) PMID:14681479
- Mtap: (TS22, RNA in situ) PMID:14681479
- Pak1: (TS28, northern) PMID:10352232; (TS23, RNA in situ) PMID:21267068; 3 more
- Ascl2: (TS22, RNA in situ) PMID:14681479
- Grtp1: (TS23, RNA in situ) PMID:16602821; (TS28, RNA in situ) PMID:16602821
- Tusc3 (tumor suppressor candidate 3): (TS23, RNA in situ) PMID:21267068; (TS22, RNA in situ) PMID:14681479
- Samd10: (TS23, RNA in situ) PMID:21267068
- Btbd8: (TS28, RNA in situ) PMID:16602821; (TS23, RNA in situ) PMID:16602821
- Crls1: (TS22, RNA in situ) PMID:14681479
- Ptprd: (TS24, RNA in situ) PMID:9784606; (TS22, RNA in situ) PMID:9784606; 2 more
- Cemip2: (TS22, RNA in situ) PMID:14681479; (TS22, RNA in situ) PMID:17953485
- Sf3a1 (splicing factor 3a, subunit 1): (TS21, RNA in situ) PMID:16033648
- Usp11: (TS23, RNA in situ) PMID:21267068
- Mir679: (TS23, RNA in situ) PMID:21267068
- Acat2: (TS28, knock-in reporter) PMID:24194600; (TS22, RNA in situ) PMID:14681479
- Tpgs2: (TS28, knock-in reporter) PMID:24194600; (TS23, RNA in situ) PMID:21267068
- Ntsr1 (neurotensin receptor 1): (TS23, RNA in situ) PMID:16602821; (TS28, RT-PCR); 1 more
- Pde6d: (TS22, RNA in situ) PMID:14681479
- Gal: (TS28, RNA in situ) PMID:16602821; (TS21, immunohistochemistry) PMID:15253936; 3 more
- Trappc10: (TS22, RNA in situ) PMID:12466854; (TS22, RNA in situ) PMID:14681479
- Ddo: (TS22, RNA in situ) PMID:14681479
- Rmp64 (ribonuclease MRP subunit p64): (TS28, knock-in reporter) PMID:24194600; (TS23, RNA in situ) PMID:21267068
- Adh5 (alcohol dehydrogenase 5 (class III), chi polypeptide): (TS22, RNA in situ) PMID:14681479
- Bmerb1: (TS23, RNA in situ) PMID:21267068; (TS28, RT-PCR) PMID:25099998
- Slc6a2: (TS28, RT-PCR) PMID:17408864
- Gad2: (TS20, RNA in situ) PMID:10931484; (TS20, immunohistochemistry) PMID:23044470; 5 more
- Retreg3: (TS28, northern) PMID:19838196; (TS22, RNA in situ) PMID:19838196
- Fbxw4: (TS20, RT-PCR) PMID:38280229; (TS23, RT-PCR) PMID:38280229; 1 more
- Pacs2: (TS23, RNA in situ) PMID:21267068
- Fasn: (TS22, RNA in situ) PMID:14681479
- Esrra: (TS24, RNA in situ) PMID:9271417; (TS28, knock-in reporter) PMID:24194600; 5 more
- Dnajc18: (TS28, knock-in reporter) PMID:24194600
- Kdr: (TS21, immunohistochemistry) PMID:31492751; (TS20, RNA in situ) PMID:8423988; 1 more
- Fgfbp3: (TS23, RNA in situ) PMID:21267068
- Tut1 (terminal uridylyl transferase 1, U6 snRNA-specific): (TS21, RNA in situ) PMID:16033648
- Cacng8: (TS28, RNA in situ) PMID:16602821; (TS23, RNA in situ) PMID:16602821
- 1700088E04Rik (RIKEN cDNA 1700088E04 gene): (TS28, knock-in reporter) PMID:24194600
- Zfp326: (TS27, RNA in situ) PMID:15618518; (TS21, RNA in situ) PMID:15618518
- Atp2b2: (TS22, RNA in situ) PMID:14681479
- Dguok: (TS23, RNA in situ) PMID:16602821; (TS28, RNA in situ) PMID:16602821
- Zfp566: (TS27, RNA in situ) PMID:15618518
- Galnt18: (TS22, RNA in situ) PMID:14681479
- Cmtr1 (cap methyltransferase 1): (TS21, RNA in situ) PMID:16033648; (TS27, RNA in situ) PMID:16033648
- Acaca: (TS22, RNA in situ) PMID:14681479
- Pim2 (Pim2, proto-oncogene, serine/threonine kinase): (TS25, RNA in situ) PMID:10713710
- Slc61a1: (TS28, RT-PCR) PMID:27272503
- Cd248: (TS28, knock-in reporter) PMID:24194600
- Grm5 (glutamate receptor, metabotropic 5): (TS28, RNA in situ) PMID:16602821; (TS23, RNA in situ) PMID:16602821
- Smpd2: (TS22, RNA in situ) PMID:14681479
- Dis3l2: (TS23, RNA in situ) PMID:21267068
- Timp3: (TS28, knock-in reporter) PMID:24194600
- Pde2a: (TS22, RNA in situ) PMID:14681479
- Opn1sw: (TS28, RT-PCR)
- Pdzk1ip1: (TS28, RNA in situ) PMID:16602821; (TS23, RNA in situ) PMID:16602821
- Drd3: (TS28, RT-PCR); (TS23, RNA in situ) PMID:16602821; 1 more
- Wnt9a: (TS23, RNA in situ) PMID:21267068; (TS22, RNA in situ) PMID:14681479
- Vcan: (TS28, RNA in situ) PMID:16602821; (TS23, RNA in situ) PMID:16602821
- Atf7: (TS23, RNA in situ) PMID:16602821; (TS28, RNA in situ) PMID:16602821
- Hdac6: (TS28, western) PMID:21791548; (TS23, RNA in situ) PMID:16602821; 1 more
- Mme: (TS28, RT-PCR)
- Ggt7 (gamma-glutamyltransferase 7): (TS23, RNA in situ) PMID:21267068; (TS22, RNA in situ) PMID:14681479
